# defense response to fungus (GO:0050832)

Organism: Drosophila melanogaster
Source: FlyEnrichr library GO Biological Process GeneRIF Predicted zscore
Set type: genes predicted for the term from their co-expression with genes already linked to it

Genes (100):
- PGRP-LE (Peptidoglycan recognition protein LE)
- Ilp6 (Insulin-like peptide 6)
- LamC (Lamin C)
- Pdxk (Pyridoxal kinase)
- Rel (Relish)
- mtm (myotubularin)
- Pfas (Phosphoribosylformylglycinamidine synthase)
- Gk1 (Glycerol kinase 1)
- mth (methuselah)
- mthl10 (methuselah-like 10)
- Sec5 (Secretory 5)
- et (eye transformer)
- Tig (Tiggrin)
- Idgf6 (Imaginal disc growth factor 6)
- PGRP-LC (Peptidoglycan recognition protein LC)
- Mlc-c (Myosin light chain cytoplasmic)
- CG6178 (uncharacterized protein)
- Syx13 (Syntaxin 13)
- pyd3 (pyd3)
- Atg9 (Autophagy-related 9)
- Ask1 (Apoptotic signal-regulating kinase 1)
- Mtpalpha (Mitochondrial trifunctional protein alpha subunit)
- wdp (windpipe)
- cathD (cathepsin D)
- LanB1 (LanB1)
- SelG (Selenoprotein G)
- PGRP-SD (Peptidoglycan recognition protein SD)
- CG3632 (uncharacterized protein)
- PPO2 (Prophenoloxidase 2)
- TM9SF2 (Transmembrane 9 superfamily protein member 2)
- ALiX (ALG-2 interacting protein X)
- daw (dawdle)
- PPO1 (Prophenoloxidase 1)
- twf (twinfilin)
- stck (steamer duck)
- fbl (fumble)
- Syb (Synaptobrevin)
- Arp1 (Actin-related protein 1)
- Idgf2 (Imaginal disc growth factor 2)
- shd (shade)
- Idgf1 (Imaginal disc growth factor 1)
- Prestin (prestin)
- Sec61alpha (Sec61 alpha subunit)
- AANATL2 (Arylalkylamine N-acetyltransferase-like 2)
- parvin (parvin)
- DNaseII (Deoxyribonuclease II)
- PGRP-LF (Peptidoglycan recognition protein LF)
- shrb (shrub)
- IP3K2 (Inositol 1,4,5-triphosphate kinase 2)
- Sply (Sphingosine-1-phosphate lyase)
- l(2)gd1 (lethal (2) giant discs 1)
- subdued (subdued)
- Lsd-1 (Lipid storage droplet-1)
- Fdh (Formaldehyde dehydrogenase)
- Sr-CI (Scavenger receptor class C, type I)
- crq (croquemort)
- GlyRS (Glycyl-tRNA synthetase)
- modSP (modular serine protease)
- betaTub97EF (beta-Tubulin at 97EF)
- Lsp1gamma (Larval serum protein 1 gamma)
- Dredd (Death related ced-3/Nedd2-like caspase)
- Spn42Da (Serpin 42Da)
- Rheb (Ras homolog enriched in brain)
- Icmt (Isoprenylcysteine carboxyl methyltransferase)
- whd (withered)
- fon (fondue)
- Vps2 (Vacuolar protein sorting 2)
- Mfe2 (peroxisomal Multifunctional enzyme type 2)
- Rab6 (Rab6)
- Lip4 (Lipase 4)
- EndoGI (Endonuclease G inhibitor)
- Shmt (Serine hydroxymethyl transferase)
- alpha-PheRS (Phenylalanyl-tRNA synthetase, alpha-subunit)
- Gal (beta galactosidase)
- scb (scab)
- foxo (forkhead box, sub-group O)
- loj (logjam)
- Irk1 (Inwardly rectifying potassium channel 1)
- mmy (mummy)
- Rab7 (Rab7)
- Hml (Hemolectin)
- drpr (draper)
- pix (pixie)
- Gbp1 (Growth-blocking peptide 1)
- dia (diaphanous)
- Indy (I'm not dead yet)
- Scsalpha1 (Succinyl-coenzyme A synthetase alpha subunit 1)
- pug (pugilist)
- Efr (ER GDP-fucose transporter)
- scu (scully)
- sturkopf (sturkopf)
- Rab4 (Rab4)
- Mtpbeta (Mitochondrial trifunctional protein beta subunit)
- schlank (schlank)
- cer (crammer)
- Idh (Isocitrate dehydrogenase)
- Nurf-38 (Nucleosome remodeling factor - 38kD)
- tsl (torso-like)
- Stat92E (Signal-transducer and activator of transcription protein at 92E)
- Myo31DF (Myosin 31DF)
